MRE11 (MRE11 double strand break repair nuclease)
Homo sapiens, TransmiR v3, ChIP-seq

Level 1: binding at a predicted promoter (3):
hsa-mir-10396a, hsa-mir-12136, hsa-mir-3648-2

Level 2: binding at a promoter supported by high-throughput data (2):
hsa-mir-4461, hsa-mir-4485
